negative regulation of erythrocyte differentiation
Canis lupus familiaris, Gene Ontology annotations

Any process that stops, prevents, or reduces the frequency, rate or extent of erythrocyte differentiation.

Identifier: GO:0045647
Synonyms: down regulation of erythrocyte differentiation; down-regulation of erythrocyte differentiation; downregulation of erythrocyte differentiation; negative regulation of RBC differentiation; negative regulation of red blood cell differentiation
Parent terms: is a negative regulation of myeloid cell differentiation; is a regulation of erythrocyte differentiation
Regulates: negatively regulates erythrocyte differentiation
Aspect: biological process
Evidence codes: IEA electronic annotation; ISS sequence or structural similarity

Genes annotated directly (1):
- HSPA9 (heat shock protein family A (Hsp70) member 9): involved in, IEA; ISS

Genes annotated directly: involved in, IEA (6):
HOXA5, KLF13, LDB1, MAFB, ZFP36, ZFP36L1
